# sex cord-gonadal stromal tumor

Organism: Mus musculus
Source: Rat Genome Database disease ontology annotations
Evidence codes: IAGP association of genotype and phenotype

A reproductive organ cancer that is located in the sex cord-derived tissues of the ovary or testis and derives from granulosa cells, Leydig cells, Sertoli cells, and fibroblasts.

Genes annotated directly (1):
- Inha (inhibin alpha): susceptibility, IAGP PMID:8090730

Further genes annotated to more specific terms (44):
- Fancf (Fanconi anemia, complementation group F)
- Cdkn2a (cyclin dependent kinase inhibitor 2A)
- Akt1 (Akt serine/threonine kinase 1)
- Prmt5 (protein arginine N-methyltransferase 5)
- Prl (prolactin)
- Gnai2 (G protein subunit alpha i2)
- Ccnd2 (cyclin D2)
- Wif1 (Wnt inhibitory factor 1)
- Smad5 (SMAD family member 5)
- Pdgfa (platelet derived growth factor, alpha)
- Fshr (follicle stimulating hormone receptor)
- Lepr (leptin receptor)
- Rarres2 (retinoic acid receptor responder (tazarotene induced) 2)
- Amh (anti-Mullerian hormone)
- Smad1 (SMAD family member 1)
- Tert (telomerase reverse transcriptase)
- Pdgfb (platelet derived growth factor subunit B)
- Fhit (fragile histidine triad gene)
- Lhcgr (luteinizing hormone/choriogonadotropin receptor)
- Pdgfra (platelet derived growth factor receptor, alpha polypeptide)
- Cga (glycoprotein hormones, alpha subunit)
- Ctnnb1 (catenin beta 1)
- Bmp4 (bone morphogenetic protein 4)
- Sgk1 (serum/glucocorticoid regulated kinase 1)
- Prkaca (protein kinase, cAMP dependent, catalytic, alpha)
- Esr1 (estrogen receptor 1 (alpha))
- Lhb (luteinizing hormone beta)
- Ptgs2 (prostaglandin-endoperoxide synthase 2)
- Cdkn2b (cyclin dependent kinase inhibitor 2B)
- Cmklr1 (chemerin chemokine-like receptor 1)
- Kit (Kit proto-oncogene receptor tyrosine kinase)
- Dicer1 (dicer 1, ribonuclease type III)
- Flt1 (FMS-like tyrosine kinase 1)
- Vegfa (vascular endothelial growth factor A)
- Prkar1a (protein kinase, cAMP dependent regulatory, type I, alpha)
- Gnas (GNAS complex locus)
- St14 (suppression of tumorigenicity 14 (colon carcinoma))
- Pdgfrb (platelet derived growth factor receptor, beta polypeptide)
- Stk11 (serine/threonine kinase 11)
- Prkar2b (protein kinase, cAMP dependent regulatory, type II beta)
- Cdk4 (cyclin dependent kinase 4)
- Mgmt (O-6-methylguanine-DNA methyltransferase)
- Foxl2 (forkhead box L2)
- Cdkn1b (cyclin dependent kinase inhibitor 1B)

Identifier: DOID:192
Synonyms: gynandroblastoma; gynandroblastomas; sex cord-gonadal stromal tumour; sex cord-stromal neoplasm; sex cord-stromal tumor; sex cord-stromal tumors
Parent terms: is a reproductive organ cancer; is a Gonadal Tissue Neoplasms
Child terms with annotated genes: ovarian sex-cord stromal tumor (2); Leydig cell tumor (15); Sertoli-Leydig cell tumor (3); granulosa cell tumor (28); Sertoli cell tumor (2); testicular sex cord-stromal neoplasm (4); Ovarian Gynandroblastoma (1); Thecoma (1)
